# structural constituent of skin epidermis

Organism: Xenopus tropicalis
Source: Gene Ontology annotations
Aspect: molecular function
Evidence codes: IBA biological aspect of ancestor

The action of a molecule that contributes to the structural integrity of an epidermal cutaneous structure.

Genes annotated directly: enables, IBA (39):
- krt12 (keratin 12, gene 1)
- krt12.2 (keratin 12, gene 2)
- krt12.3 (keratin 12, gene 3)
- krt12.4 (Keratin 12, gene 4)
- krt12.5 (keratin 12, gene 5)
- krt15 (keratin 15, gene 1)
- krt15.2 (keratin 15, type I gene 2)
- krt17 (keratin 17)
- krt20 (keratin 20)
- krt23 (keratin 23)
- krt24 (keratin 24)
- krt34 (keratin 34)
- krt50 (keratin 50)
- krt53 (keratin 53)
- krt54 (keratin 54)
- krt55 (keratin 55)
- krt56 (keratin 56)
- krt57 (keratin 57)
- krt59 (keratin 59)
- krt61 (keratin 61)
- krt62 (keratin 62)
- krt6b (keratin 6B)
- krt7 (keratin 7)
- krt70 (keratin 70)
- krt78 (keratin 78, gene 1)
- krt78.2 (keratin 78, gene 2)
- krt78.3 (keratin 78, gene 3)
- krt78.4 (keratin 78, gene 4)
- krt78.5 (keratin 78, gene 5)
- krt78.6 (keratin 78, gene 6)
- krt78.7 (keratin 78, gene 7)
- krt78.9 (keratin 78, gene 9)
- krt8.2 (keratin 8)
- krt80 (keratin 80, type II)
- krt9 (keratin 9, gene 1)
- krt9.2 (keratin 9, gene 2)
- LOC105945215 (keratin, type I cytoskeletal 15)
- LOC105946148 (keratin, type II cytoskeletal I)
- LOC116407951 (keratin-3, type I cytoskeletal 51 kDa-like)

Identifier: GO:0030280
Parent terms: is a structural molecule activity
